vesiculobullous skin disease
Rattus norvegicus, Alliance of Genome Resources disease annotations

A bullous skin disease that is characterized by fluid filled blisters.

Identifier: DOID:2731
Synonyms: Vesicular Skin Disease; Vesicular Skin Diseases; Vesiculobullous Dermatoses; vesiculobullous skin diseases
Parent terms: is a bullous skin disease
Child terms with annotated genes: erythema multiforme (22); atrichia with papular lesions (2); epidermolysis bullosa (24); dermatitis herpetiformis (4); Blister (3)
Evidence codes: IEA electronic annotation

Associated genes (3):
- Anxa1 (annexin A1): marker via orthology, IEA based on ANXA1 (Hsa)
- Ccl26 (C-C motif chemokine ligand 26): marker via orthology, IEA based on CCL26 (Hsa)
- Fermt1 (FERM domain containing kindlin 1): implicated via orthology, IEA based on FERMT1 (Hsa)

Further genes annotated to more specific terms (49):
- Exph5 (exophilin 5)
- Dsp (desmoplakin)
- Odc1 (ornithine decarboxylase 1)
- Mmp1 (matrix metallopeptidase 1)
- RT1-CE14 (RT1 class I, locus CE14)
- Cd151 (CD151 molecule (Raph blood group))
- Tnf (tumor necrosis factor)
- RT1-B (RT1 class II, locus B)
- Dst (dystonin)
- Itga6 (integrin subunit alpha 6)
- RT1-S3 (RT1 class Ib, locus S3)
- Col17a1 (collagen type XVII alpha 1 chain)
- Mmp9 (matrix metallopeptidase 9)
- RT1-Bb (RT1 class II, locus Bb)
- Krt14 (keratin 14)
- Fermt3 (FERM domain containing kindlin 3)
- Clu (clusterin)
- Vegfa (vascular endothelial growth factor A)
- Gstm1 (glutathione S-transferase mu 1)
- RT1-M2 (RT1 class Ib, locus M2)
- RT1-CE2 (RT1 class I, locus CE2)
- Cd40lg (CD40 ligand)
- RT1-CE1 (RT1 class I, locus1)
- RT1-M10-ps4 (RT1 class I, locus M10, pseudogene 4)
- Lama3 (laminin subunit alpha 3)
- Hr (HR, lysine demethylase and nuclear receptor corepressor)
- Cd40 (CD40 molecule)
- RT1-A1 (RT1 class Ia, locus A1)
- Itgb4 (integrin subunit beta 4)
- Col7a1 (collagen type VII alpha 1 chain)
- Lamb3 (laminin subunit beta 3)
- Mmp1b (matrix metallopeptidase 1b (interstitial collagenase))
- Igfbp3 (insulin-like growth factor binding protein 3)
- H2-m10.6l (histocompatibility 2, M region locus 10.6 like)
- Gstm2 (glutathione S-transferase mu 2)
- RT1-CE16 (RT1 class I, locus CE16)
- Cd8a (CD8 subunit alpha)
- Fermt2 (FERM domain containing kindlin 2)
- Grip1 (glutamate receptor interacting protein 1)
- Plec (plectin)
- Krt5 (keratin 5)
- Lta (lymphotoxin alpha)
- Itga3 (integrin subunit alpha 3)
- RT1-A2 (RT1 class Ia, locus A2)
- Klhl24 (kelch-like family member 24)
- Nfkbiz (NFKB inhibitor zeta)
- RT1-CE11 (RT1 class I, locus CE11)
- Eln (elastin)
- Lamc2 (laminin subunit gamma 2)
